Organism: Homo sapiens
Source: Harmonizome dataset TargetScan Predicted Nonconserved microRNA Targets
Set type: microRNA
Association: target gene-microRNA associations predicted using nonconserved miRNA seed sequences
Measurement: association by computational motif search

Genes (405):
MTUS1 ACTR3C CCT8 KLHL27 FAM86B2 RAP2B ZNF124 MAGEA3 MAGEA6 HSD17B13 GRB14 CLTRN NR1H4 RARB RPTN ALMS1 IRS2 TMPRSS15 GFRAL SRD5A3 PANK3 DCLRE1C LATS1 ABCE1 NAP1L3
PPP3CC KTN1 SYTL4 PDZD4 ZNF19 MLLT10 CD96 AACS HSFY2 TMOD3 CDH11 PRMT2 IFT38 PRLR ST13 HSFY1 CR2 CMTM6 ANKRD42 FAM86B1 ZNF41 ADAM28 ATE1 HDAC2 LARP1B
MARCHF1 THAP6 AGMAT ZNF841 GOLGA8B XRCC5 SDR42E1 C12orf75 LRIF1 ACSS2 MRPL30 SH2D2A GOLGA8A DCN DNAJC5G C1orf52 STK24 TRDN ATP10A SRP9 PYROXD2 AKR1B15 GPR26 PRDM7 KLHDC1
ACBD5 RIMKLB RABEP1 FAM3B HNMT ANP32E EXT2 LPAR1 POPDC3 EPHB1 DOCK7 SPTSSA TFPI PRTFDC1 CARD8 MAGEA12 UGT8 RIMKLA APPL1 KDM4A CLCN4 FKBP5 ANKFY1 SAYSD1 ROR1
LYPLA1 DMTN OTULIN GDPD1 CA1 FAM228B CALB1 PBRM1 ACTRT3 AIMP1 MAN1A1 SLC6A20 NLRP8 SLC35D2 PLET1 ZNF14 NANOG IL17RD CNOT2 PLEKHG7 CYP11B1 HEPACAM LRRN1 ZNF623 RRAS2
C1GALT1 COA8 PAFAH1B1 MYLK MGAM LYNX1 SULT1A3 SULT1A1 SULT1A4 MTCP1 CHST15 THBS1 NANOS2 POSTN NAIP DNAJC21 GASK1A FAR2 BTN3A2 CLASP2 ZMAT1 HRH2 NTRK2 MAP3K7 PKP2
STAG3 CACNA1D GYG1 RBL2 INIP ANO5 ZNF441 EPPIN-WFDC6 SLC6A19 INTS2 NPTX2 HCN3 SCAMP1 HHIP VPS52 NR5A2 VANGL1 CECR2 PLGRKT DCLK1 EREG FBXO47 ITM2A SNX31 PTGS1
ARMH4 SCRN3 EDEM3 FCHSD2 CDX2 MPRIP SLCO4C1 SZRD1 FRMD3 TBX21 CXCL11 TPM4 GLRX NME8 SLC35F2 USP24 TRPM3 ESPNL NLRC3 PCSK1 NHEJ1 MYBPC3 MTHFD2 ANK2 TRAF1
FCAR DMD MMP1 UCP3 WDR26 AKAIN1 WDR43 TPMT SENP5 IFIT5 TRAPPC2 LOC100130705 PHF6 OR9Q1 ZHX1 DCDC1 KLHDC9 FYCO1 SUFU RPS6KA6 ABCB10 UTP25 ZNF526 DCAF8L1 ZNF267
DENND4C IMPG1 SLC9A4 UNC119B LGALSL ALG12 FANCI L3MBTL3 PGRMC2 TRAF6 APOLD1 HEPHL1 KAZN RNF145 CHRNB2 STRBP CTNND1 SLC1A4 PDGFB CCDC74B CXCR5 PPP3R2 CFI PRKCSH ZNF90
GABRA4 SFMBT1 C8B FZD5 BAAT RNF24 AK9 APOM THSD7B MTO1 PLCXD1 ICE1 CHODL ALPP GGACT BLVRA TNIK EPOR DNAJC16 NSF ZIK1 PPP1CB JAK1 FAM204A SLF2
UBXN7 NLRP11 PLOD2 PRKACB IL18R1 H2BC18 ZNF564 NDST4 CERS1 CCDC74A PDE8B RORC ARHGAP12 INTS7 STMN1 SAMD9 GHITM ACAP2 TMEM212 LOC389831 TPM3 ATP5MC3 ECM2 WDR72 PTPRO
ZFYVE9 BOD1 PAH DNER UBP1 LOC643802 ANKRD6 ADORA3 PRMT5 OCA2 CKMT1A SIN3A AKR1D1 PSG1 PGCKA1 MS4A2 IDS NAA50 CYB5D1 SPIN3 RAD51 ZNF268 IDI1 CS GFM2
PRDM10 SEPHS2 ZNF639 MS4A14 PXMP4 GZF1 NRN1 DLG1 CETN1 KANSL1L PRKD1 ARAP2 KCNH8 SYTL5 OGN PTPMT1 ABHD6 PTGER3 GRK5 MR1 PTCHD4 RHOU VXN SPAM1 CKMT1B
NF2 SLC41A2 FUOM KIF9 STK33 IYD ERH GLYAT TP53RK XRN1 HIPK2 GSG1 ZDHHC15 PEX5L HDIP1 ONECUT1 STAR ZFP36L1 SGPL1 LHCGR MSRB2 GABRG2 GNPDA2 SLC19A3 LGSN
JPT2 NSG1 LIFR RFC3 ANO6 PCNX1 APOBEC3H BCL2L11 ZNF22-AS1 GLO1 ROBO1 KDM6A VCF2 NUSAP1 SOX7 FOXR2 SYN1 PPP2R3A KIAA0319 CCNJ GXYLT1 ITPR2 SASH1 POGK YARS2
PRPH2 UBXN4 TLR2 ZNF572 MADD

Gene set: hsa-miR-526b
Link: http://www.targetscan.org/cgi-bin/targetscan/vert_70/targetscan.cgi?mirg=hsa-miR-526b
